GO term: calcium channel inhibitor activity
Species: Caenorhabditis elegans
Database: Gene Ontology annotations
Description: Binds to and stops, prevents, or reduces the activity of a calcium channel.
Identifier: GO:0019855
Parent terms: is a calcium channel regulator activity; is a ion channel inhibitor activity
Aspect: molecular function
Evidence codes: IGI genetic interaction

Genes annotated directly (2):
- inx-19 (Innexin-19): enables, IGI with unc-2 PMID:17512411; IGI with unc-36 PMID:17512411
- nsy-4 (Clc-like protein): enables, IGI with unc-2 PMID:16880124; IGI with unc-36 PMID:16880124
